Organism: Xenopus tropicalis
Source: Alliance of Genome Resources disease annotations
Evidence codes: IEA electronic annotation

Associated genes (98):
- ncor1 (nuclear receptor corepressor 1): marker via orthology, IEA based on Ncor1 (Rno)
- plod2 (procollagen-lysine, 2-oxoglutarate 5-dioxygenase 2): marker via orthology, IEA based on Plod2 (Rno)
- bdnf (brain-derived neurotrophic factor): marker via orthology, IEA based on Bdnf (Rno)
- npy (neuropeptide Y): marker via orthology, IEA based on Npy (Rno)
- mapt (microtubule associated protein tau): marker via orthology, IEA based on Mapt (Rno)
- mbp (myelin basic protein): marker via orthology, IEA based on Mbp (Rno)
- thra (thyroid hormone receptor alpha): implicated via orthology, IEA based on thraa (Dre)
- elavl4 (ELAV like neuron-specific RNA binding protein 4): marker via orthology, IEA based on Elavl4 (Rno)
- grk3 (G protein-coupled receptor kinase 3): marker via orthology, IEA based on Grk3 (Rno)
- LOC100485637 (myosin-7): marker via orthology, IEA based on Myh6 (Rno), Myh7 (Rno)
- thbd (thrombomodulin): marker via orthology, IEA based on THBD (Hsa)
- ncam1 (neural cell adhesion molecule 1): marker via orthology, IEA based on Ncam1 (Rno)
- f7 (coagulation factor 7 (serum prothrombin conversion accelerator)): marker via orthology, IEA based on F7 (Rno)
- cs (citrate synthase): implicated via orthology, IEA based on Cs (Rno)
- srd5a1 (steroid-5-alpha-reductase, alpha polypeptide 1 (3-oxo-5 alpha-steroid delta 4-dehydrogenase alpha 1)): marker via orthology, IEA based on Srd5a1 (Rno)
- star (steroidogenic acute regulatory protein): marker via orthology, IEA based on Star (Rno)
- bad (BCL2 associated agonist of cell death): marker via orthology, IEA based on Bad (Rno)
- arsa.2 (arylsulfatase A, gene 2): implicated via orthology, IEA based on Arsa (Rno)
- cat.2 (catalase, gene 2): marker via orthology, IEA based on Cat (Rno)
- alad (aminolevulinate dehydratase): marker via orthology, IEA based on Alad (Rno)
- ucp2 (uncoupling protein 2 (mitochondrial, proton carrier)): marker via orthology, IEA based on Ucp2 (Rno)
- ifng (interferon gamma): marker via orthology, IEA based on Ifng (Rno)
- ucp3 (uncoupling protein 3 (mitochondrial, proton carrier)): marker via orthology, IEA based on Ucp3 (Rno)
- igfbp2 (insulin like growth factor binding protein 2): marker via orthology, IEA based on Igfbp2 (Rno)
- arsa (arylsulfatase A, gene 1): implicated via orthology, IEA based on Arsa (Rno)
- anxa2 (annexin A2): marker via orthology, IEA based on Anxa2 (Rno)
- cyp19a1 (cytochrome P450 family 19 subfamily A member 1): marker via orthology, IEA based on Cyp19a1 (Rno)
- cat (catalase, gene 1): marker via orthology, IEA based on Cat (Rno)
- aqp3 (aquaporin 3 (Gill blood group)): marker via orthology, IEA based on Aqp3 (Rno)
- shh (sonic hedgehog): marker via orthology, IEA based on Shh (Rno)
- mstn.2 (myostatin, gene 2): marker via orthology, IEA based on Mstn (Rno)
- plod3 (procollagen-lysine, 2-oxoglutarate 5-dioxygenase 3): marker via orthology, IEA based on Plod3 (Rno)
- tomm70 (translocase of outer mitochondrial membrane 70): marker via orthology, IEA based on Tomm70 (Rno)
- wnt3a (Wnt family member 3A): marker via orthology, IEA based on Wnt3a (Rno)
- slc2a1 (solute carrier family 2 (facilitated glucose transporter), member 1): marker via orthology, IEA based on Slc2a1 (Rno)
- pcna (proliferating cell nuclear antigen): marker via orthology, IEA based on Pcna (Rno)
- foxp3 (forkhead box P3): marker via orthology, IEA based on Foxp3 (Rno)
- adrb2 (adrenoceptor beta 2): marker via orthology, IEA based on Adrb2 (Rno)
- col2a1 (collagen, type II, alpha 1): implicated via orthology, IEA based on Col2a1 (Rno)
- pam (peptidylglycine alpha-amidating monooxygenase): marker via orthology, IEA based on Pam (Rno)
- kmt2d (lysine methyltransferase 2D): implicated via orthology, IEA based on KMT2D (Hsa)
- nos3 (nitric oxide synthase 3): marker via orthology, IEA based on Nos3 (Rno)
- entpd1 (ectonucleoside triphosphate diphosphohydrolase 1): marker via orthology, IEA based on Entpd1 (Rno)
- nefh (neurofilament heavy chain): marker via orthology, IEA based on Nefh (Rno)
- duox1 (dual oxidase 1): implicated via orthology, IEA based on duox (Dre)
- atp2a2 (ATPase, Ca++ transporting, cardiac muscle, slow twitch 2): marker via orthology, IEA based on Atp2a2 (Rno)
- cav1 (caveolin 1): marker via orthology, IEA based on Cav1 (Rno)
- anxa1.3 (annexin A1 gene 3): marker via orthology, IEA based on Anxa1 (Rno)
- dio2 (deiodinase, iodothyronine, type 2): implicated via orthology, IEA based on dio2 (Dre)
- nr1d1 (nuclear receptor subfamily 1 group D member 1): marker via orthology, IEA based on Nr1d1 (Rno)
- ptpn22 (protein tyrosine phosphatase non-receptor type 22): implicated via orthology, IEA based on PTPN22 (Hsa)
- otof (otoferlin): marker via orthology, IEA based on Otof (Rno)
- cdk5r1 (cyclin-dependent kinase 5, regulatory subunit 1 (p35)): marker via orthology, IEA based on Cdk5r1 (Rno)
- gip (gastric inhibitory polypeptide): marker via orthology, IEA based on Gip (Rno)
- duox2 (dual oxidase 2): implicated via orthology, IEA based on duox (Dre)
- cat.3 (catalase, gene 3): marker via orthology, IEA based on Cat (Rno)
- igf1 (insulin like growth factor 1): marker via orthology, IEA based on Igf1 (Rno)
- nefl (neurofilament light chain): marker via orthology, IEA based on Nefl (Rno)
- pcsk1 (proprotein convertase subtilisin/kexin type 1): marker via orthology, IEA based on Pcsk1 (Rno)
- il10 (interleukin 10): marker via orthology, IEA based on Il10 (Rno)
- map1a (microtubule associated protein 1A): marker via orthology, IEA based on Map1a (Rno)
- gsn (gelsolin): marker via orthology, IEA based on Gsn (Rno)
- pomc (proopiomelanocortin): marker via orthology, IEA based on Pomc (Rno)
- slc9a1 (solute carrier family 9 member 1): marker via orthology, IEA based on Slc9a1 (Rno)
- dpysl2 (dihydropyrimidinase like 2): marker via orthology, IEA based on Dpysl2 (Rno)
- atp5po (ATP synthase peripheral stalk subunit OSCP): marker via orthology, IEA based on Atp5po (Rno)
- tg (thyroglobulin): implicated via orthology, IEA based on Tg (Rno)
- LOC100497748 (thrombomodulin): marker via orthology, IEA based on THBD (Hsa)
- trh (thyrotropin-releasing hormone): marker via orthology, IEA based on Trh (Rno) | implicated via orthology, IEA based on TRH (Hsa)
- nefm (neurofilament medium chain): marker via orthology, IEA based on Nefm (Rno)
- nos2 (nitric oxide synthase 2): marker via orthology, IEA based on Nos2 (Rno)
- sod1 (superoxide dismutase 1): implicated via orthology, IEA based on Sod1 (Rno)
- l1cam (L1 cell adhesion molecule): marker via orthology, IEA based on L1cam (Rno)
- apoa5 (apolipoprotein A5): marker via orthology, IEA based on Apoa5 (Rno)
- map1b (microtubule associated protein 1B): marker via orthology, IEA based on Map1b (Rno)
- dcx (doublecortin): marker via orthology, IEA based on Dcx (Rno)
- phka2l (phosphorylase b kinase regulatory subunit alpha, skeletal muscle isoform-like): implicated via orthology, IEA based on Phka1 (Rno)
- mstn (myostatin, gene 1): marker via orthology, IEA based on Mstn (Rno)
- plod1 (procollagen-lysine, 2-oxoglutarate 5-dioxygenase 1): marker via orthology, IEA based on Plod1 (Rno)
- ngf (nerve growth factor): marker via orthology, IEA based on Ngf (Rno)
- mhc2-dab (major histocompatibility complex, class II, DA beta): implicated via orthology, IEA based on HLA-DRB1 (Hsa); IEA based on HLA-DQB1 (Hsa)
- col1a2 (collagen type I alpha 2): marker via orthology, IEA based on Col1a2 (Rno)
- pitx2 (paired like homeodomain 2): marker via orthology, IEA based on Pitx2 (Rno)
- mt3 (metallothionein-like): marker via orthology, IEA based on Mt3 (Rno)
- apoe (apolipoprotein E): marker via orthology, IEA based on Apoe (Rno)
- phka1 (phosphorylase kinase, alpha 1 (muscle)): implicated via orthology, IEA based on Phka1 (Rno)
- sod2 (superoxide dismutase 2): marker via orthology, IEA based on Sod2 (Rno)
- ncoa1 (nuclear receptor coactivator 1): marker via orthology, IEA based on Ncoa1 (Rno)
- tshb (thyroid stimulating hormone beta): implicated via orthology, IEA based on TSHB (Hsa)
- mthfr (methylenetetrahydrofolate reductase (NAD(P)H)): marker via orthology, IEA based on Mthfr (Rno)
- reln (reelin): marker via orthology, IEA based on Reln (Rno)
- anxa5 (annexin A5): marker via orthology, IEA based on Anxa5 (Rno)
- slc26a5 (solute carrier family 26 member 5): marker via orthology, IEA based on Slc26a5 (Rno)
- gpx1 (glutathione peroxidase 1): implicated via orthology, IEA based on Gpx1 (Rno)
- pnpla3 (patatin like phospholipase domain containing 3): marker via orthology, IEA based on Pnpla3 (Rno)
- anxa1 (annexin A1 gene 1): marker via orthology, IEA based on Anxa1 (Rno)
- app (amyloid beta precursor protein): marker via orthology, IEA based on App (Rno)
- lipc (lipase C, hepatic type): implicated via orthology, IEA based on Lipc (Rno)

Further genes annotated to more specific terms (34):
pax8 g6pd tbl1x ngfr foxe1 arpc5 foxe3 inhbb nkx2-5 slc5a5 trhr slc26a7 egr1 duoxa2 foxi1 atp5pd bglap fos slc26a4 ghr duoxa1 tpo runx2 gh2 ubr1
irs4 ppargc1a ezh2 thrb iyd glis3 xilr1 slc26a4l tshr

Disease: hypothyroidism
A thyroid gland disease which involves an underproduction of thyroid hormone.
Identifier: DOID:1459
Synonyms: hypothyroidisms; thyroid deficiency; thyroid insufficiency; Thyroid-Stimulating Hormone Deficiencies; Thyroid Stimulating Hormone Deficiency; TSH Deficiencies
Parent terms: is a syndrome; is a thyroid gland disease
Child terms with annotated genes: congenital hypothyroidism (40); Bamforth-Lazarus syndrome (2); IGSF1 deficiency syndrome (1); thyroid hormone resistance syndrome (3); Johanson-Blizzard syndrome (1)
